Organism: Homo sapiens
Source: ChEA3 tissue library, prostate
Content: genes co-expressed with the factor in samples of this tissue

Co-expressed genes (300):
HECTD4, EFCAB12, KMT2D, GREB1, PIGL, RREB1, TACC2, RP11-188C12.2, KATNIP, C15orf40, ZZEF1, KDM4B, SHANK2, C2CD3, DIP2A, PNPLA7, RP11-5A19.5, PLEKHM1P1, NEDD4L, CUX2, DLGAP1, PROB1, MCF2L, RP11-192H23.4, SETBP1,
VMAC, SLC22A20P, BBS5, MYO15B, UBAP1L, VPS53, CAMKK2, SDK2, NT5DC3, EHMT1, METTL21A, PER1, NR4A1, CSPG4P12, SYT7, CCDC57, CGNL1, CLEC16A, DNHD1, SZT2, FRMD4A, RP11-274B21.1, LRRC37A4P, FARP1, TBC1D8,
TSSC2, KANSL1, FBXL8, SPDYE16, SMG1P3, SLC27A1, ATXN2, LA16C-431H6.6, DOP1B, RABEP2, EP400, DIP2C-AS1, CHST12, ANKS3, PPP1R13B, TRAPPC12, RP11-10O17.1, SMG1P1, FBXL20, DNAH1, TPCN2, CCDC40, HDAC4, VPS13D, NLRC3,
ZNF609, PRR34, ASPG, GLB1L3, CRY2, TNRC6C, ZNF814, IRS2, ZNF445, NUMA1, CRACR2A, LRP1, SLC45A3, NPIPB4, CIITA, LA16C-3G11.7, SCAND2P, PKD1P6, CATSPER2, ACSF3, CREBBP, FLCN, SIPA1L3, BICRA, LRCH3,
RASEF, SRRM2, CHD6, GTF2IRD2, RILPL2, UTRN, LIG3, ANO7, SYT17, POTEI, HERC1, AKNA, ARHGAP8, AL136097.1, STAG3L3, CFLAR, ENOSF1, LRRC37A3, ZNF333, ARID1B, KALRN, POLN, NBPF9, PHLDB3, BCAS3,
AFF3, ZNF875, SETD1B, FAM221A, MYH7B, PCDHGA6, PCSK7, GARRE1, MACF1, ZNF532, PHF21B, MLLT6, TNRC6B, LENG8, SLC35E3, POLR2J3, SSBP2, L3MBTL1, AC004813.1, EP400P1, SMG6, DTX2P1, CDKL5, EEF2K, PDZRN3,
ADRB1, TRPM4, ACOT11, RP11-452D2.2, CLK3, REPS2, WTIP, MRTFB, DPY19L2P2, TRPV1, TEP1, UNC80, ACACB, SLC37A2, OGG1, CATSPERG, STARD9, CACNA1C, MLYCD, ACAP1, PLIN5, IRGQ, RP11-308D16.2, MIDEAS, NBEA,
HIC1, PEAK1, IGSF9B, ARHGEF7, TCAF2, GALNT17, TNS2, SMG1P4, PAPPA, SNRNP70, SMAD2, EVC, PCCA, SNED1, CCDC125, EXOSC6, PARD3B, MDM4, RP11-216M21.1, GSDMB, MAML3, EXD3, CSAD, POLR3E, RP11-252A24.2,
HIF3A, PPP1R12B, SCART1, SRCAP, HSF4, SIK2, SPDYE2, WDR27, SMG1P7, MYO1F, ASH1L, TSPOAP1, MYBPC1, PEX26, RNF213, HOMER2, MECP2, HERC2P9, SFI1, ZNF587, ARL17B, LONRF2, NFASC, PABIR3, ZBTB25,
PTPRN2, MBD5, HINFP, AC009060.1, HELB, NUTM2D, MON2, ACOX3, GOSR1, ZNF506, SPDYE5, WDR93, LRRC37A2, AKAP13, HOOK3, CLMN, SGSH, POTEG, ADCY2, TNS1, NRDE2, CICP14, NEIL1, ZNF552, KMT2C,
LMF1, KLK4, SLC27A5, IGF1R, NCOR2, KLHL6, FAM227A, INSR, P2RX4, SH3GL1P1, PIEZO2, TCTN1, RABGAP1L, NRIP2, NWD1, SEC31B, SORBS2, MYO9A, DISC1, AAK1, KLRD1, ZMIZ1, CEP112, MED9, RERE,
FAM241A, COL28A1, HYDIN, LRMDA, CNKSR3, TNRC18, TCF7, TTC7B, RP11-124L9.2, SLC38A9, RSKR, DOCK8, MORC4, NPIPB5, SMARCA2, AF111168.1, BLTP1, CARD8, KMT2A, FAM13C, ZNF483, RGPD5, NUTM2G, TAF8, DACH1

Transcription factor: ZBTB16 (zinc finger and BTB domain containing 16)
